Organism: Homo sapiens
Source: Gene Ontology annotations
Aspect: molecular function
Evidence codes: EXP inferred from experiment; IDA direct assay; IEA electronic annotation; IMP mutant phenotype; IPI physical interaction; NAS non-traceable author statement

Genes annotated directly (8):
- AKAP5 (A-kinase anchoring protein 5): enables, IDA PMID:10939335
- ATP2B4 (ATPase plasma membrane Ca2+ transporting 4): enables, IPI with PPP3CA (part of negative regulation of calcineurin-NFAT signaling cascade) PMID:15955804; IDA PMID:19287093; IMP (occurs in endothelial cell of umbilical vein) PMID:25147342
- CACNG8 (calcium voltage-gated channel auxiliary subunit gamma 8): enables, IEA
- MYOZ2 (myozenin 2): enables, NAS PMID:11114196
- NFATC1 (nuclear factor of activated T cells 1): enables, EXP (has input PPP3CA; has input PPP3R1) PMID:10860980; IPI with PPP3R1, PPP3CA PMID:10860980
- PPP3CB: enables, IDA PMID:2556704
- SLC9A1 (solute carrier family 9 member A1): enables, IDA PMID:22688515; IPI with PPP3CB PMID:22688515; IPI with PPP3CA PMID:22688515
- SOD1 (superoxide dismutase 1): enables, IDA PMID:17324120; IEA

GO term: protein phosphatase 2B binding
Binding to a protein phosphatase 2B.
Identifier: GO:0030346
Synonyms: calcineurin binding
Parent terms: is a protein phosphatase binding
